# MYCN

Organism: Homo sapiens
Source: Harmonizome dataset ChEA Transcription Factor Targets
Set type: transcription factor
Association: target gene-transcription factor associations from low-throughput or high-throughput transcription factor functional studies
Measurement: association by data aggregation

v-myc avian myelocytomatosis viral oncogene neuroblastoma derived homolog. This gene is a member of the MYC family and encodes a protein with a basic helix-loop-helix (bHLH) domain. This protein is located in the nucleus and must dimerize with another bHLH protein in order to bind DNA. Amplification of this gene is associated with a variety of tumors, most notably neuroblastomas. Multiple alternatively spliced transcript variants encoding different isoforms have been found for this gene. [provided by RefSeq, Jun 2014] (NCBI Entrez Gene Database, 4613)

Genes (2669):
AARS1, ABCA1, ABCA3, ABCB4, ABCC1, ABCC10, ABCC4, ABCD3, ABCF1, ABCF3, ABCG1, ABHD1, ABHD10, ABHD4, ACAA2, ACAD10, ACAD11, ACAP3, ACO2, ACOT11, ACOT13, ACOT7, ACOX1, ACP5, ACRBP,
ACSL1, ACTR2, ACYP1, ADAM17, ADAR, ADD1, ADGRV1, ADH5, ADIPOR1, ADISSP, ADK, ADNP, ADORA1, ADPRH, ADPRS, ADRM1, ADSS2, AFG2A, AGAP1, AGAP3, AGAP4, AGBL5, AGPAT5, AHCYL2, AHI1,
AHRR, AIG1, AIRIM, AK2, AKAP1, AKAP12, AKAP19, AKAP8L, AKAP9, AKIP1, ALAD, ALDH18A1, ALDH1A2, ALDH3A2, ALDH6A1, ALDH7A1, ALG1, ALG13, ALG5, ALG6, ALK, ALKBH5, ALPI, ALS2, ALYREF,
AMACR, AMDHD2, AMFR, AMMECR1L, AMPD2, AMPD3, AMT, ANAPC10, ANAPC11, ANAPC7, ANKFY1, ANKLE2, ANKMY2, ANKRA2, ANKRD11, ANKRD12, ANKRD17, ANKRD24, ANKRD37, ANKS1A, ANO6, ANP32B, ANP32E, ANXA7, AP1G1,
AP1G2, AP2A2, AP2M1, AP3M1, AP4B1, AP4M1, AP5S1, AP5Z1, APBA1, APBB2, APBB3, APEX1, APIP, APOA1, APPL1, ARF6, ARGLU1, ARHGAP11A, ARHGDIA, ARHGEF17, ARHGEF39, ARHGEF5, ARHGEF7, ARID1A, ARID4A,
ARID4B, ARK2N, ARL2, ARL3, ARL6, ARL6IP1, ARL6IP6, ARPC1A, ARPC2, ARPC4, ARPC5L, ARRB2, ARRDC1, ARTN, ASB7, ASPH, ASPSCR1, ASS1, ASTE1, ASXL2, ATAD1, ATF1, ATF2, ATF7, ATG12,
ATG4B, ATG5, ATL1, ATL3, ATOSB, ATP11A, ATP1A2, ATP1A3, ATP5F1D, ATP5MC1, ATP5MG, ATP5MK, ATP6V0D1, ATP6V1A, ATP6V1D, ATP6V1G2, ATP6V1H, ATP7A, ATP7B, ATPAF2, ATPSCKMT, ATRIP, ATRNL1, ATXN2, ATXN3,
ATXN7L1, AURKA, AURKAIP1, AURKB, AVPI1, AZI2, AZIN1, B3GALNT2, B3GNT1, B3GNT7, B4GALNT4, B4GALT1, B4GALT4, BAG4, BAG6, BAK1, BANP, BAP1, BBC3, BCAP29, BCAT2, BCKDHA, BCL7C, BIRC5, BLK,
BLOC1S2, BLOC1S3, BNIP1, BOD1L1, BOLA2, BOLA3, BOLL, BORA, BPTF, BRAP, BRAT1, BRCA2, BRD1, BRD3, BRD4, BRD8, BRD9, BRME1, BRPF1, BRWD1, BSG, BTAF1, BTBD1, BTBD10, BTBD9,
BTG2, BTG3, BUD31, BZW1, C10orf88, C11orf24, C11orf58, C11orf65, C12orf57, C12orf60, C14orf39, C16orf90, C19orf67, C1orf159, C1orf162, C1orf174, C1orf35, C1QL4, C20orf96, C21orf91, C22orf23, C2orf42, C4A, C4B, C5orf15,
C5orf22, C6orf62, C6orf89, C8orf33, C8orf82, C9orf78, CA12, CABP1, CACNB4, CACNG3, CACYBP, CADM3, CALCR, CALM1, CALM2, CALM3, CAMK2D, CAMK2G, CAMKK1, CAMKMT, CAMLG, CAMP, CAPN7, CAPRIN2, CAPZA2,
CARM1, CARMIL1, CATSPER2, CBFA2T2, CBL, CBR4, CBX5, CC2D1A, CCAR1, CCDC124, CCDC126, CCDC134, CCDC137, CCDC14, CCDC15, CCDC171, CCDC18, CCDC47, CCDC59, CCDC88A, CCDC88C, CCKBR, CCN6, CCNA2, CCNB1,
CCNB1IP1, CCNC, CCNE1, CCNE2, CCNF, CCNG1, CCNI, CCNJ, CCNL2, CCNY, CCP110, CCPG1, CCT3, CCT6A, CCT7, CCT8, CD2AP, CD2BP2, CDC123, CDC14B, CDC20, CDC25A, CDC42BPB, CDC42EP3, CDC42SE1,
CDC6, CDC7, CDC73, CDCA3, CDCA8, CDH1, CDH18, CDIN1, CDIP1, CDIPT, CDK12, CDK13, CDK16, CDK19, CDK7, CDK8, CDK9, CDKL3, CDKN2AIP, CDPF1, CDRT4, CDT1, CDV3, CELA3A, CELA3B,
CENPL, CENPM, CENPP, CENPQ, CENPU, CENPW, CEP57, CEP68, CEP76, CEP83, CEP85, CEP95, CERS5, CES2, CETN3, CFAP184, CFAP210, CFAP300, CFAP45, CFAP52, CFAP68, CFAP74, CFAP97, CFDP1, CHAC1,
CHAF1B, CHAT, CHCHD4, CHEK1, CHEK2, CHERP, CHIC1, CHLSN, CHM, CHMP2A, CHMP5, CHMP7, CHORDC1, CHPT1, CHRNA7, CHST12, CHSY1, CHTF8, CHUK, CIAO2B, CIAPIN1, CIART, CIB1, CIBAR1, CIP2A,
CIPC, CIRSR, CISD1, CITED2, CIZ1, CKAP4, CKLF, CKS2, CLASP1, CLBA1, CLCN3, CLCN6, CLDN10, CLDN23, CLDND2, CLEC4A, CLINT1, CLK2, CLK4, CLN3, CLN6, CLNS1A, CLOCK, CLPB, CLPP,
CLPTM1L, CLTC, CLYBL, CMAS, CMC2, CMTM4, CNIH3, CNIH4, CNNM1, CNOT2, CNOT3, CNOT4, CNOT9, CNPPD1, CNPY2, CNR1, CNST, CNTFR, COA5, COA8, COG4, COG8, COIL, COL11A2, COL12A1,
COL21A1, COMMD10, COMMD5, COMMD9, COPE, COPG1, COQ4, COQ9, CORO2B, COX15, COX17, COX18, COX20, COX5A, COXFA4, CPE, CPEB4, CPLX2, CPXM1, CRAT, CREB3L4, CREB5, CREBL2, CRELD1, CRKL,
CRLF3, CRTC1, CRY1, CRY2, CRYZ, CSDE1, CSMD2, CSTF1, CSTF2, CT55, CTAG2, CTBP2, CTBS, CTCF, CTDP1, CTNNA3, CTNND1, CUL3, CWF19L2, CXorf38, CYB561, CYB561A3, CYB5B, CYB5R2, CYC1,
CYFIP1, CYP27B1, CYP39A1, CYP51A1, DAAM1, DAB2IP, DAP, DARS2, DAXX, DAZAP1, DBF4B, DBI, DBP, DCAF11, DCAF13, DCAF17, DCAKD, DCHS2, DCLRE1C, DCP1A, DCP2, DCST2, DCTN1, DCTN6, DCUN1D2,
DCUN1D5, DCX, DDAH1, DDB1, DDIT3, DDR1, DDX20, DDX27, DDX28, DDX31, DDX39B, DDX3X, DDX4, DDX42, DDX49, DDX5, DDX6, DEAF1, DEDD, DEF6, DEFB116, DENND5B, DENR, DEPDC1B, DERL2,
DERL3, DESI1, DESI2, DGAT2, DGKZ, DHPS, DHRS1, DHRS13, DHX29, DHX33, DHX35, DHX9, DIAPH1, DICER1, DIDO1, DIMT1, DIO1, DISC1, DISP3, DLC1, DLG1, DLGAP4, DLGAP5, DLL4, DMAC2,
DMAC2L, DNA2, DNAAF10, DNAAF19, DNAH2, DNAJA3, DNAJB1, DNAJB11, DNAJB9, DNAJC1, DNAJC11, DNAJC16, DNAJC2, DNALI1, DNTTIP2, DOCK3, DOHH, DOT1L, DPAGT1, DPH1, DPH2, DPH5, DPH7, DPP8, DPP9,
DPY19L4, DPYSL2, DR1, DRC9, DROSHA, DSEL, DSN1, DSTYK, DTL, DTWD2, DTX4, DTYMK, DUOX2, DUS1L, DUT, DYNC2I2, DYNLL1, DYNLT2B, DYRK1B, DYRK3, E2F1, E2F7, EAF2, ECE2, ECHDC1,
ECT2, EDEM2, EDRF1, EEF1A1, EEF2K, EFHD2, EHD1, EHMT2, EID1, EID2, EIF1AD, EIF1B, EIF2B1, EIF2B3, EIF2S1, EIF2S3, EIF3A, EIF3B, EIF3D, EIF3K, EIF4A1, EIF4A2, EIF4G1, EIF4G2, EIF4H,
EIF5, EIF5A, EIF5A2, ELAVL2, ELF1, ELK4, ELL, ELL3, ELMOD1, ELOVL4, ELOVL6, ELP1, ELP2, EMC10, EMC4, EME1, EMG1, ENAH, ENC1, ENDOV, ENKUR, ENO1, ENO3, ENOPH1, ENSA,
ENTPD4, ENTPD6, ENTR1, ENTREP3, EP300, EPB41L4B, EPCIP, EPHA5, EPHB3, EPM2AIP1, EPOP, EPRS1, EPS15L1, ERBB4, ERC2-IT1, ERCC6, ERCC8, ERG28, ERGIC3, ERH, ERI3, ERICH1, ERLIN1, ERN2, ERO1A,
ERO1B, ESF1, ESPL1, ESRP1, ESRRA, ESRRG, ESYT1, ESYT2, ETAA1, ETFA, ETNK2, ETV5, EVA1C, EXOC8, EXOSC4, EXOSC8, EXT1, EXT2, EZH2, EZR, FAAP20, FABP3, FABP5P3, FADS2, FAF1,
FAM111B, FAM117B, FAM133B, FAM149B1, FAM162A, FAM216A, FAM32A, FAM3C, FAM76B, FAM86C1P, FAM91A1, FANCI, FARP1, FARSA, FASTKD2, FASTKD4, FAT1, FAXC, FBL, FBLN1, FBXL18, FBXL5, FBXL9P, FBXO16, FBXO22,
FBXO30, FBXO36, FBXO45, FBXO46, FBXO5, FBXO8, FBXW2, FCHSD2, FDX1, FDX2, FEN1, FERRY3, FEZF2, FGD4, FGFRL1, FHIP2A, FIGNL1, FIP1L1, FIZ1, FKBP2, FKBP3, FKBP5, FKBP6, FKTN, FLCN,
FLJ43763, FLVCR1, FMNL3, FN1, FNBP4, FNDC3A, FNDC3B, FOSL2, FOXA3, FOXH1, FOXJ3, FOXM1, FOXO1, FOXP4, FOXRED1, FOXRED2, FRA10AC1, FRY, FTH1, FTL, FTO, FTSJ3, FUT8, FXR1, FXYD5,
FYN, FZD3, G3BP1, G3BP2, G6PC3, GABARAP, GABBR1, GABPB1, GABPB2, GABRA5, GADD45G, GADD45GIP1, GAK, GALNT11, GALNT16, GAN, GANAB, GAP43, GAS8-AS1, GATA2, GBA2, GCLC, GCLM, GCN1, GDAP2,
GDPD1, GDPGP1, GEN1, GFM2, GFPT1, GGA3, GGCT, GGNBP1, GGNBP2, GGPS1, GHITM, GHRHR, GID4, GIN1, GINS2, GIPC1, GJC1, GK5, GLG1, GLI2, GLOD4, GLRX2, GLRX3, GLRX5, GLS,
GLS2, GLUD1, GMCL1, GMPPB, GNAO1, GNAZ, GNB1, GNG7, GNL2, GNL3L, GNPAT, GNPNAT1, GNPTAB, GOLGA1, GOLGA2, GOLIM4, GORASP1, GOSR1, GOSR2, GPAM, GPBP1, GPBP1L1, GPC2, GPD1L, GPLD1,
GPN3, GPR176, GPR180, GPR19, GPR3, GPR32, GPR84, GPRASP1, GPS1, GPSM3, GPT2, GRID1, GRIN2B, GRK4, GRN, GRPEL2, GSKIP, GSR, GTF2A1, GTF2F2, GTF2H1, GTF2H3, GTF2IRD2, GTF3A, GTF3C2,
GTF3C3, GTF3C4, GTF3C6, GTPBP4, GTPBP6, GTPBP8, GUK1, GYS1, GZF1, H2AC17, H2AZ1, H2BC6, H3-3A, HACL2, HAGH, HAL, HAPLN2, HARS1, HARS2, HAT1, HAUS1, HAUS2, HAUS8, HBP1, HCFC1,
HCG9, HDAC2, HDAC3, HDDC3, HDGF, HDHD2, HDLBP, HEATR1, HEATR3, HELZ, HERC2, HERC4, HERPUD1, HERPUD2, HES1, HFM1, HHEX, HIBADH, HIF1A, HILPDA, HINFP, HIP1, HLA-DPB1, HLTF, HMG20A,
HMGB2, HMGB3, HMGCR, HMOX1, HNRNPC, HNRNPDL, HNRNPH3, HNRNPK, HNRNPLL, HNRNPM, HNRNPU, HNRNPUL1, HNRNPUL2, HOGA1, HORMAD1, HOXA13, HOXC13, HPS5, HPS6, HRAS, HS2ST1, HS6ST1, HSD17B11, HSD17B2, HSF1,
HSP90AA1, HSPA14, HSPA9, HSPBAP1, HSPE1, HYOU1, IDI1, IDUA, IER5L, IFNAR1, IFRD1, IFT140, IFT20, IFT25, IFT38, IFT54, IFT80, IGFBP2, IGHMBP2, IGSF9, IKBIP, IL11RA, IL3, ILK, IMP4,
IMPDH2, INA, ING5, INHBE, INPP4A, INPP5D, INPP5K, INSR, INTS12, INTS15, INTS2, INTS3, INTS6, IP6K1, IPO13, IPO5, IPO7, IPO8, IPPK, IQCB1, IQCK, IQGAP2, IRAK1BP1, IRF2BPL, IRF9,
IRS2, IRX5, ISCA1, ISCU, ISG20L2, IST1, ITGB3BP, ITIH1, ITPR1, ITPR3, ITPRID2, IVNS1ABP, JAGN1, JAK2, JAM2, JCAD, JMJD6, JMY, JPH4, JRK, JUNB, KANSL1, KAT5, KAT6A, KATNBL1,
KBTBD12, KBTBD3, KBTBD4, KBTBD8, KCMF1, KCNC2, KCNIP2, KCNMA1, KCNN3, KCNS2, KCTD16, KCTD20, KCTD5, KCTD9, KDM1A, KDM3A, KDM4C, KDSR, KEAP1, KHDC4, KHDRBS1, KHDRBS3, KHK, KIAA0319L, KIAA0753,
KIAA1143, KIF11, KIF15, KIF18B, KIF20A, KIF22, KIF2A, KIF4A, KIN, KIRREL1, KIT, KLF15, KLF16, KLF9, KLHDC10, KLHDC4, KLHDC9, KLHL12, KLHL3, KLHL7, KLK2, KMT2A, KMT5C, KNTC1, KPNA1,
KPNA3, KRAS, KRT8P12, KSR1, LAMC1, LAMTOR1, LAMTOR2, LAP3, LARGE1, LARP1B, LCORL, LDB1, LDHA, LDHB, LEFTY1, LEMD2, LEMD3, LENG8, LETM1, LFNG, LIAS, LIF, LIG1, LIG3, LIMS1,
LIN52, LINC00574, LINC01559, LINC02912, LIPE, LIPT1, LMF1, LMLN, LMNB1, LNPEP, LNPK, LOC101929327, LOC102288414, LOC401442, LRBA, LRIG3, LRP6, LRRC1, LRRC14, LRRC2, LRRC40, LRRC41, LRRC42, LRRC57, LRRC58,
LRRC59, LRRC8A, LRRC8B, LRRC8D, LRRFIP1, LRSAM1, LSG1, LSM1, LSM11, LSM14A, LSM2, LSM3, LSM7, LSM8, LTN1, LY6G5C, LYAR, LYPD4, LYPLA1, LYRM4, LYST, LZIC, MACO1, MACROD1, MACROD2,
MACROH2A1, MAD2L1, MAF1, MAFG, MAGI1, MAN1B1, MANEA, MANEAL, MANF, MAOA, MAP1LC3B, MAP2K4, MAP2K5, MAP2K6, MAP2K7, MAP3K1, MAP3K10, MAP3K4, MAP3K9, MAP4K3, MAP7, MAPK1, MAPK1IP1L, MAPK7, MAPK9,
MAPKAPK5, MAPT, MARF1, MARK2, MARS1, MAS1, MAST1, MAT2A, MAT2B, MATCAP1, MATCAP2, MATR3, MAX, MBD1, MBD2, MBD6, MBOAT2, MBOAT7, MBTD1, MBTPS1, MC4R, MCFD2, MCM3, MCM3AP, MCM4,
MCM8, MCMBP, MCOLN1, MCPH1, MCTS2, MDH1B, ME2, MEA1, MED17, MED21, MED22, MED23, MED26, MED6, MED7, MEF2A, MEF2D, MEIS1, MEOX2, MEPCE, METAP1, METAP2, METTL1, METTL13, METTL21A,
METTL2A, METTL3, METTL4, METTL6, MFAP3, MFAP3L, MFSD11, MFSD2B, MGAT1, MGAT2, MGLL, MGME1, MID1IP1, MIGA2, MIMS1, MIPEP, MIR1915HG, MIR600HG, MIR9-1HG, MITD1, MIX23, MKRN1, MKS1, MLEC, MLF2,
MLH1, MLLT1, MLLT10, MLLT11, MLXIP, MMAA, MMACHC, MMS19, MNT, MOB1B, MOB4, MOCS2, MORC3, MORF4L2, MPDU1, MPEG1, MPHOSPH10, MPL, MRE11, MRM2, MRM3, MRNIP, MROH8, MRPL1, MRPL12,
MRPL13, MRPL16, MRPL18, MRPL20, MRPL21, MRPL27, MRPL30, MRPL32, MRPL39, MRPL41, MRPL43, MRPL44, MRPL45, MRPL47, MRPL49, MRPL51, MRPL52, MRPL9, MRPS16, MRPS18A, MRPS18B, MRPS2, MRPS27, MRPS5, MRPS9,
MSANTD3, MSH2, MSH5, MSH6, MSI2, MSL1, MSR1, MSTO1, MSX2, MT3, MTBP, MTCH2, MTDH, MTERF3, MTF2, MTFR1, MTFR2, MTG1, MTHFSD, MTMR11, MTMR12, MTMR4, MTNAP1, MTOR, MTRFR,
MTRR, MTSS1, MUM1, MVD, MXD3, MXD4, MYBBP1A, MYCBP, MYCL, MYCN, MYH10, MYL4, MYO15A, MYO18A, MYO5B, MYO9B, MYOD1, MYORG, MZT1, NAA15, NAA30, NAA38, NAA60, NACC1, NAE1,
NANOG, NANOS1, NAPA, NAPG, NARF, NASP, NAT9, NCAN, NCAPD2, NCAPD3, NCAPH2, NCBP2, NCDN, NCEH1, NCF2, NCK1, NCKAP1, NCKAP5L, NCLN, NCOA1, NCOA4, NCOA5, NCOR1, NDC1, NDC80,
NDOR1, NDUFA13, NDUFA7, NDUFAB1, NDUFAF1, NDUFAF3, NDUFAF5, NDUFAF7, NDUFB11, NDUFB2, NDUFB5, NDUFS1, NDUFS7, NECTIN1, NEFH, NEGR1, NEIL2, NEK11, NEK2, NEK4, NEU1, NEURL1, NEUROG1, NF2, NFAT5,
NFATC2, NFATC3, NFE2L2, NFIX, NFKBIL1, NFS1, NFXL1, NGLY1, NHLH1, NHLRC2, NID2, NIP7, NIPSNAP1, NIPSNAP3A, NKAIN2, NKAIN4, NKIRAS1, NLN, NLRP3, NME2, NME3, NMNAT1, NMRAL1, NMT2, NNT,
NOA1, NOC3L, NOC4L, NOL11, NOL7, NOL8, NOP10, NOP16, NOP2, NOPCHAP1, NOS1, NOSTRIN, NOTCH1, NOTCH2, NOVA1, NPAT, NPEPPS, NPHP4, NPL, NPM1, NPPB, NPR1, NPTN, NR1D1, NR2C2AP,
NR2F6, NR4A1, NR6A1, NRBF2, NRF1, NRG1, NRROS, NRXN2, NSA2, NSD1, NSD3, NSF, NSL1, NSUN2, NSUN3, NT5DC3, NTAN1, NTPCR, NUCKS1, NUCLEOLIN, NUDCD1, NUDCD2, NUDCD3, NUDT3, NUDT9,
NUF2, NUFIP1, NUP133, NUP188, NUP210, NUP214, NUP50, NUP58, NUP62, NUP93, NUPR1, NUPR2, NUTF2, OAS3, OBSCN-AS1, OCIAD1, ODAD3, ODAD4, ODC1, ODF2, OGA, OGDHL, OGG1, OGT, OPA3,
OR10H1, OR1I1, OR2A5, OR2H2, OR2T11, OR2T2, OR2T27, OR4K2, ORAI1, ORC2, ORC6, ORMDL3, OSBPL1A, OSBPL8, OSER1, OSGEP, OSGIN2, OSTM1, OTUB1, OXCT2, OXNAD1, OXR1, P2RY2, P3H4, P4HA2,
P4HB, PA2G4, PABPC1, PAG1, PAICS, PALS1, PALS2, PAM, PAM16, PAPOLA, PAPOLG, PAQR5, PARD6B, PARG, PARK7, PARP1, PARP10, PARP11, PARP12, PARP2, PARP3, PASK, PATL1, PATZ1, PAXIP1,
PBRM1, PBX3, PBX4, PCBP1, PCBP4, PCDH12, PCDH7, PCDHB10, PCDHGA1, PCDHGA6, PCDHGB4, PCED1A, PCGF6, PCK2, PCMT1, PCNA, PCNP, PCNT, PCNX4, PDAP1, PDE4A, PDE8A, PDHB, PDLIM1, PDRG1,
PDS5A, PDXK, PECR, PELP1, PENK, PER1, PER2, PES1, PFAS, PFDN4, PFDN5, PFN1, PFN4, PGAM1, PGC, PGD, PGGHG, PGM2L1, PGP, PHACTR4, PHAF1, PHB2, PHF12, PHF19, PHF20L1,
PHF21A, PHF5A, PHF7, PHF8, PHKB, PHLDA1, PHLDA3, PHOSPHO1, PHYH, PICALM, PIDD1, PIGF, PIGG, PIGP, PIGV, PIGW, PIH1D1, PIH1D2, PIK3AP1, PIK3C3, PIK3R2, PIM1, PIM3, PIMREG, PINX1,
PIP4P1, PIP4P2, PISD, PITHD1, PITPNB, PITPNC1, PITRM1, PITX2, PKM, PLA2G6, PLAGL2, PLD3, PLEKHA1, PLEKHA3, PLEKHF2, PLEKHG3, PLEKHG4, PLEKHJ1, PLIN3, PLSCR3, PLXNB1, PLXNC1, PMS2, PNPLA6, PNPLA7,
PNRC2, POFUT1, POGLUT1, POGZ, POLA2, POLD3, POLDIP2, POLE, POLG2, POLH, POLR1E, POLR2A, POLR2B, POLR2D, POLR2I, POLR2M, POLR3A, POLR3B, POLR3E, POM121, POP1, POP7, POT1, POU2F1, POU3F1,
POU4F1, PPA1, PPCS, PPFIA3, PPIA, PPIF, PPIG, PPIL3, PPIL4, PPIL6, PPM1B, PPM1G, PPM1H, PPM1L, PPP1R10, PPP1R12A, PPP1R15A, PPP1R15B, PPP1R1B, PPP1R7, PPP2CB, PPP2R5D, PPP4C, PPP4R3A, PPP4R3B,
PPP5C, PPP6R1, PRADC1, PRCC, PRDX2, PRDX4, PRDX5, PREP, PREPL, PRIM2, PRKAB1, PRKACA, PRKAR2A, PRKCSH, PRPF3, PRPF31, PRPF38A, PRPF6, PRR11, PRRT1, PRSS50, PRUNE1, PSAT1, PSEN1, PSG11,
PSG2, PSG3, PSG4, PSG5, PSG6, PSG8, PSMA2, PSMA7, PSMB3, PSMB4, PSMB8, PSMB9, PSMC1, PSMC2, PSMC5, PSMD5, PSME3, PSME4, PSMG1, PSPC1, PSPH, PSTK, PTBP1, PTCD2, PTCD3,
PTDSS2, PTGER2, PTGES2, PTMA, PTN, PTP4A1, PTPN1, PTPRC, PTPRG, PTPRS, PUM2, PURA, PURB, PUS1, PUS7L, PXK, PXYLP1, PYCR1, QRICH1, QTRT1, QTRT2, RAB10, RAB12, RAB1A, RAB21,
RAB24, RAB30, RAB33B, RAB3GAP2, RAB3IL1, RAB5A, RAB5B, RAB5IF, RAB7A, RAB8A, RAB8B, RABGAP1, RABGGTB, RABL2A, RABL3, RAC1, RAD1, RAD17, RAD18, RAD23B, RAD51AP1, RAD51C, RAET1E, RAF1, RALGAPA2,
RALGDS, RALY, RAMP3, RAN, RANBP17, RANBP2, RANBP9, RAP1GDS1, RARG, RARRES1, RARS2, RASAL2, RASGEF1C, RASSF1, RASSF5, RBBP4, RBBP6, RBBP8, RBKS, RBL1, RBM14, RBM19, RBM4, RBM48, RBM4B,
RBM8A, RBMXL2, RCBTB1, RCC2, RCOR2, RDX, RECQL4, RECQL5, REEP3, RELA, RELL2, RERG, REV1, REV3L, REXO2, RFC1, RFC5, RFNG, RFT1, RFX1, RFX5, RFXANK, RGL1, RGL2, RGP1,
RGS8, RHBDD3, RHOT1, RHPN2, RIBC1, RIC1, RIC8A, RICTOR, RIDA, RIF1, RIN3, RING1, RIOK2, RIOX2, RMI1, RNASE7, RND2, RNF112, RNF115, RNF121, RNF126, RNF13, RNF130, RNF139, RNF145,
RNF149, RNF166, RNF167, RNF17, RNF185, RNF20, RNF24, RNF32, RNF4, RNFT2, RNMT, RNPEPL1, RO60, ROM1, ROMO1, RPA1, RPA2, RPA3, RPAP1, RPAP2, RPF2, RPGRIP1L, RPL13A, RPL14, RPL19,
RPL3, RPL35A, RPL38, RPL41, RPL9, RPLP2, RPP38, RPS11, RPS15A, RPS16, RPS20, RPS21, RPS26, RPS28, RPS29, RPS4X, RPS6KA6, RPTOR, RRAGB, RRAGC, RRM1, RRM2, RRP1B, RRP9, RTF2,
RTL6, RTN4R, RUMY1, RUNX2, RUSC2, RUVBL2, RWDD1, RXRB, RYBP, RYR2, S100A13, S100PBP, SAAL1, SACK1G, SACS, SAE1, SAFB2, SAP18, SAP25, SAP30, SAP30L, SARAF, SART3, SASH1, SASS6,
SAT1, SAV1, SBNO1, SC5D, SCAF11, SCAF4, SCAMP5, SCAND1, SCAP, SCD5, SCN2B, SCRIB, SDC4, SDE2, SDF4, SEC11A, SEC24C, SEC31B, SEC61A1, SEC61B, SECISBP2, SELENOK, SELENOT, SEMA3G, SEMA4G,
SEMA6A, SENP1, SENP3, SENP5, SENP8, SEPHS2, SERBP1, SERF2, SERP1, SERTAD2, SESN1, SET, SETD1A, SFSWAP, SFTA2, SGK2, SGK3, SGO1, SGO2, SGSH, SGSM2, SGTA, SGTB, SH2B2, SH2B3,
SH3BP5L, SH3RF2, SHC1, SHC4, SHISA4, SHLD2, SHPK, SIAH1, SIGLEC9, SIL1, SIVA1, SKA3, SKIL, SLAMF8, SLBP, SLC10A7, SLC12A8, SLC12A9, SLC15A4, SLC16A1, SLC16A13, SLC17A5, SLC17A9, SLC19A1, SLC1A4,
SLC20A1, SLC22A13, SLC25A1, SLC25A13, SLC25A16, SLC25A26, SLC25A27, SLC25A28, SLC25A3, SLC25A32, SLC25A39, SLC25A40, SLC25A53, SLC26A2, SLC27A3, SLC2A4, SLC2A6, SLC30A1, SLC30A6, SLC30A7, SLC31A2, SLC33A1, SLC35B1, SLC35E1, SLC35E3,
SLC38A12, SLC39A13, SLC39A6, SLC44A1, SLC49A4, SLC4A8, SLC50A1, SLC5A4, SLC5A9, SLC60A1, SLC66A1, SLC6A15, SLC75A1, SLC7A2, SLC7A5, SLC7A6OS, SLC7A7, SLC9A8, SLC9D1, SLCO2B1, SLCO5A1, SLF2, SLIRP, SLTM, SLX1B,
SLX4IP, SLX9, SMAD3, SMAD7, SMAP1, SMARCA4, SMARCAD1, SMARCD1, SMARCD3, SMC1A, SMC3, SMC4, SMCR8, SMG1, SMG5, SMG8, SMIM15, SMIM19, SMNDC1, SMPD3, SMURF2, SMYD4, SNAI1, SNAI2, SNAI3,
SNAP47, SNAPC4, SNAPC5, SND1, SNN, SNORC, SNRNP48, SNRPA1, SNRPG, SNTB2, SNX17, SNX18, SNX5, SNX8, SOCS2, SOCS3, SOCS4, SOCS5, SOD1, SORCS3, SORL1, SOS1, SOX2, SP1, SP4,
SPAG5, SPAG7, SPAST, SPATA1, SPATC1, SPATS2, SPC25, SPESP1, SPIN1, SPMIP4, SPOCK1, SPOP, SPPL2B, SPRED1, SPRED2, SPRING1, SPRR1A, SPRR3, SPRY3, SPTAN1, SPTBN1, SRA1, SRD5A3, SRFBP1, SRGAP2,
SRM, SRP19, SRPRB, SRRM1, SRRM2, SRRT, SRSF1, SRSF10, SRSF2, SRSF3, SS18, SSR1, SSR4, SSRP1, SSTR2, SSUH2, ST13, ST3GAL1, ST8SIA4, STAG1, STAG3, STAM, STAM2, STARD6, STAT3,
STIL, STIM2, STK10, STK16, STK31, STK40, STMN1, STRBP, STT3A, STX12, STX16, STX18, STX4, STXBP4, SUDS3, SUGP2, SUMF1, SUMO2, SUMO3, SUN2, SUPT3H, SUPV3L1, SURF1, SURF6, SUSD6,
SUZ12, SVIL, SWI5, SWT1, SYF2, SYNCRIP, SYNJ2, SYNRG, SYPL1, SYPL2, SYT15, SYT5, SZT2, TACC1, TACC2, TADA3, TAF12, TAF15, TAF5, TAF5L, TAF8, TAF9, TAMALIN, TANC1, TAOK1,
TAP2, TAPT1, TAS1R1, TATDN2, TAX1BP3, TBC1D1, TBC1D10B, TBC1D17, TBC1D2, TBC1D22A, TBC1D24, TBC1D25, TBC1D7, TBCB, TBCC, TBCEL, TBCK, TBK1, TBL1X, TBL2, TBP, TBXAS1, TCEA2, TCF15, TCF25,
TCL1A, TCP1, TCP11, TDP2, TDRD1, TDRD3, TEC, TECPR2, TEDC2, TEDDM1, TEF, TEPSIN, TERT, TESMIN, TET2, TEX2, TEX22, TFB1M, TFPT, TFRC, TGFBI, TGFBR1, TGIF2, THAP11, THAP2,
THEM4, THOC1, THOP1, THUMPD3, TIA1, TIGD5, TIMELESS, TIMM10, TIMM23, TIMM44, TIMM8A, TIMM9, TIPE1, TLE6, TLK1, TM9SF2, TM9SF3, TMA16, TMC6, TMCO1, TMCO5A, TMED2, TMEM107, TMEM126B, TMEM131L,
TMEM132A, TMEM132E, TMEM167A, TMEM167B, TMEM169, TMEM179B, TMEM186, TMEM198, TMEM203, TMEM230, TMEM234, TMEM255A, TMEM266, TMEM277P, TMEM31, TMEM38B, TMEM41B, TMEM42, TMEM43, TMEM44, TMEM65, TMEM97, TMUB1, TMX1, TNF,
TNFAIP1, TNFAIP3, TNK2, TNPO3, TNS1, TNXB, TOM1L1, TOMM20, TOMM34, TOMM40, TOMM7, TOP1, TOP2A, TOP6BL, TOPORS, TOR1AIP2, TP53BP2, TP53INP1, TP53TG3, TPD52L2, TPP2, TPPP3, TPR, TPX2, TRA2B,
TRAF7, TRAK1, TRAM1, TRAPPC1, TRAPPC10, TRAPPC13, TRAPPC5, TRIAP1, TRIM2, TRIM23, TRIM25, TRIM26, TRIM59, TRIP12, TRIP13, TRIP6, TRIR, TRMO, TRMT2A, TRMT61A, TRNAU1AP, TROAP, TRPC4AP, TRPM7, TRPV6,
TSACC, TSC1, TSEN34, TSLIG1, TSLIG2, TSLIG3A, TSN, TSSK6, TTC13, TTC14, TTC19, TTC21A, TTC21B, TTC33, TTC34, TTC39A, TTC4, TTK, TTLL11, TTLL12, TTPAL, TTYH2, TUB, TUBA1B, TUBD1,
TUBGCP4, TUBGCP5, TUFM, TWNK, TXLNA, TXNDC11, TXNDC15, TXNDC16, TXNDC17, TXNDC9, TXNRD1, TXNRD2, TYMS, U2AF1, U2SURP, UBA1, UBA5, UBA52, UBAC2, UBALD2, UBB, UBC, UBE2B, UBE2C, UBE2D2,
UBE2D3, UBE2E3, UBE2I, UBE2N, UBE2Q1, UBE2Q2, UBE2S, UBE3A, UBE3B, UBFD1, UBL3, UBL4A, UBL7, UBN2, UBQLN4, UBR5, UBTD1, UBTD2, UBXN10, UBXN2A, UBXN6, UBXN8, UCHL3, UCHL5, UCKL1,
UFSP2, UGGT2, UGP2, UGT8, UHRF2, ULK2, ULK4P2, UNC45A, UQCRH, URI1, USE1, USF1, USO1, USP1, USP10, USP12, USP15, USP16, USP17L2, USP2, USP28, USP4, USP42, USP6NL, USPL1,
UTP18, UTP3, UTP4, VAC14, VAPA, VCF1, VCPKMT, VDAC1, VDAC2, VIPAS39, VMAC, VMP1, VPS18, VPS26B, VPS33B, VPS36, VPS52, VPS54, VRK3, VWA2, WAC, WAPL, WASHC4, WDFY1, WDFY2,
WDHD1, WDR27, WDR33, WDR4, WDR46, WDR53, WDR59, WDR6, WDR70, WDR76, WDR77, WFS1, WHR1, WIPF1, WIPF2, WIPI1, WIPI2, WNT9A, WTAP, WWP1, WWP2, XAB2, XBP1, XKR5, XKR8,
XPC, XPNPEP1, XPNPEP3, XPO4, XPO5, XPO6, XPO7, XPOT, XRCC4, XRCC5, XRN2, XTBD1, XXYLT1, YARS1, YBX1, YES1, YIF1A, YIPF3, YLPM1, YPEL1, YPEL4, YRDC, YWHAE, YY1, ZBED3,
ZBED4, ZBTB1, ZBTB12, ZBTB21, ZBTB25, ZBTB26, ZBTB37, ZBTB40, ZBTB44, ZBTB49, ZBTB6, ZBTB9, ZC3H11A, ZC3H13, ZC3H14, ZC3H8, ZCCHC7, ZDHHC12, ZDHHC16, ZDHHC21, ZDHHC23, ZDHHC24, ZDHHC3, ZDHHC5, ZFAND3,
ZFC3H1, ZFHX2, ZFP3, ZFP36L2, ZFP41, ZFP57, ZFP62, ZFP64, ZFP90, ZFR, ZFR2, ZFYVE16, ZHX3, ZKSCAN2, ZMAT5, ZMYM6, ZMYND19, ZNF143, ZNF148, ZNF189, ZNF2, ZNF202, ZNF207, ZNF213, ZNF239,
ZNF274, ZNF277, ZNF280D, ZNF283, ZNF286A, ZNF296, ZNF300, ZNF319, ZNF320, ZNF365, ZNF382, ZNF420, ZNF451, ZNF48, ZNF485, ZNF496, ZNF502, ZNF518A, ZNF524, ZNF543, ZNF556, ZNF558, ZNF573, ZNF574, ZNF585A,
ZNF655, ZNF660, ZNF671, ZNF678, ZNF704, ZNF706, ZNF750, ZNF76, ZNF768, ZNF77, ZNF771, ZNF777, ZNFX1, ZNRF2, ZPBP2, ZSWIM5, ZWILCH, ZZEF1, ZZZ3

Link: http://www.ncbi.nlm.nih.gov/gene/4613
